# neutrophil migration

Organism: Canis lupus familiaris
Source: Gene Ontology annotations
Aspect: biological process
Evidence codes: IBA biological aspect of ancestor; IEA electronic annotation

The movement of a neutrophil within or between different tissues and organs of the body.

Genes annotated directly (5):
- DAPK2 (death associated protein kinase 2): involved in, IEA
- GP2 (glycoprotein 2): involved in, IBA
- JAGN1 (jagunal homolog 1): involved in, IEA
- WDR1 (WD repeat domain 1): involved in, IEA
- UMOD (uromodulin): involved in, IBA

Further genes annotated to more specific terms (27):
A0A8I3MUT0, A0A8I3N5L4, A0A8I3SA57, AGTR1, AGTR2, CCL28, CCL3, CKLF, CXADR, CXCL10, CXCL13, CXCL8, CXCR2, FCER1G, GBF1, ITGB2, JAML, LGALS3, LOC106557449, LOC119881359, PECAM1, PIKFYVE, PPBP, S100A9, SRP54,
SYK, TREM1

Identifier: GO:1990266
Parent terms: is a granulocyte migration
Child terms with annotated genes: neutrophil chemotaxis (26); neutrophil extravasation (2)
